GO term: positive regulation of trophectodermal cell proliferation
Species: Rattus norvegicus
Database: Gene Ontology annotations
Description: Any process that activates or increases the frequency, rate or extent of trophectodermal cell proliferation.
Identifier: GO:1904075
Synonyms: positive regulation of trophectoderm cell proliferation; up regulation of trophectoderm cell proliferation; up regulation of trophectodermal cell proliferation; up-regulation of trophectoderm cell proliferation; up-regulation of trophectodermal cell proliferation; upregulation of trophectoderm cell proliferation
Parent terms: is a positive regulation of cell population proliferation; is a regulation of trophectodermal cell proliferation
Regulates: positively regulates trophectodermal cell proliferation
Aspect: biological process
Evidence codes: ISO sequence orthology

Genes annotated directly (2):
- Csf2 (colony stimulating factor 2): involved in, ISO
- Igf1 (insulin-like growth factor 1): involved in, ISO
